bacteriuria
Homo sapiens, Rat Genome Database disease ontology annotations

A urinary system disease which consists of the presence of bacteria in urine.

Identifier: DOID:1412
Synonyms: bacteriurias
Parent terms: is a urinary tract infection; is a urinary system disease
Evidence codes: ISO sequence orthology

Genes annotated directly (1):
- CLEC4M (C-type lectin domain family 4 member M): ISO PMID:31998663
